# regulation of cardiac muscle contraction by regulation of the release of sequestered calcium ion

Organism: Drosophila melanogaster
Source: Gene Ontology annotations
Aspect: biological process
Evidence codes: IBA biological aspect of ancestor

Any process that modulates the frequency, rate or extent of cardiac muscle contraction via the regulation of the release of sequestered calcium ion by sarcoplasmic reticulum into cytosol. The sarcoplasmic reticulum is the endoplasmic reticulum of striated muscle, specialised for the sequestration of calcium ions that are released upon receipt of a signal relayed by the T tubules from the neuromuscular junction.

Genes annotated directly (1):
- Fkbp12 (FK506-binding protein 12kD): involved in, IBA

Identifier: GO:0010881
Parent terms: is a regulation of release of sequestered calcium ion into cytosol by sarcoplasmic reticulum; is a regulation of cardiac muscle contraction by calcium ion signaling
